Gene list: PMC2938833__F2
Species: Homo sapiens
Database: Harmonizome dataset PFOCR Pathway Figure Associations 2024
Description: Actin-cytoskeleton signaling pathway and the candidate genes involved in colorectal cancer progression in patients with ulcerative colitis (Pathway Figure Optical Character Recognition, )
Study: PMC2938833
Link: https://pfocr.wikipathways.org/figures/PMC2938833__F2.html
Set type: pathway
Association: protein-pathway associations extracted from figures in published literature
Measurement: association by literature curation

Genes (10):
- ABI2 (abl interactor 2)
- ARHGEF1 (Rho guanine nucleotide exchange factor 1)
- ARHGEF12 (Rho guanine nucleotide exchange factor 12)
- BAIAP2 (BAR/IMD domain containing adaptor protein 2)
- CD14 (CD14 molecule)
- EGF (epidermal growth factor)
- F2 (coagulation factor II, thrombin)
- GRB2 (growth factor receptor bound protein 2)
- LBP (lipopolysaccharide binding protein)
- RHOA (ras homolog family member A)
